Organism: Homo sapiens
Source: GTRD 20.06 (part 1 of 3)
Method: at least one ChIP-seq meta-cluster of the factor in the promoter, -1000 to +100 bp from the transcription start site

Bound genes (6134):
CC2D2B, KLHL8, WWTR1, CFAP54, P2RY8, LINC01569, ENSG00000249494, PCDH8, EEF1DP5, INTS6-AS1, LPCAT2, SLC6A8, PLEKHH1, ACTL8, ENSG00000177418, AKAP1, TRIM11-AS1, AC242426.3, BEST1, C5AR1, UBL7-DT, NEMF, PINK1, C1GALT1, BCKDK,
NT5C, CNNM2, ALDH1L1, SNORA70J, ZBTB11, LINC02980, YWHAZ, PCBP2, LOC105374974, ENSG00000281126, SCGB2A2, SAE1, ENSG00000255045, ENSG00000279806, ENSG00000227540, PKHD1, ABHD12, SLC25A22, MIR6740, BMP7, MACROD2-IT1, ENSG00000269082, KIF18A, SCGB2A1, CAPSL,
LIMK2, DIRC3, ENSG00000255790, ENSG00000259354, ENSG00000233487, ARL2-SNX15, LINC01849, AC104123.1, RPS4XP15, ENSG00000229931, ENSG00000267395, FASN, CORO1A, IQGAP1, ENSG00000269514, TMCC2, LINC02777, TLN2, MRPS30-DT, AL050343.2, LETMD1, AC091153.4, HDAC4, ENSG00000250387, RPEL1,
ENSG00000259424, MLLT10P2, AC003991.1, TAF1B, ENSG00000270982, ENSG00000205361, IL20, MINCR, TRBV5-7, LOC101060067, AP001107.3, ENSG00000272438, IGKV6D-41, GAREM2, LOC101928893, TSPAN12, ZEB1, SEC14L1, LINC02324, IZUMO4, DUSP5, PLPP3, PRIMPOL, FAM81A, RAF1,
LTBP2, LINC01890, NPLOC4, C1orf52, SLC25A5, RNU4-10P, CD44, CAPN2, RNU6-411P, LINC02093, DDIT4, C18orf54, ENSG00000219491, TCAIM, PCDHGA4, EFTUD2, FNDC3B, MAGI1, ZC3H11A, CCDC142, RPS29P20, LOC112268136, EID2, CARMIL1, MROH6,
SAMD4B, ATP6V1D, ABCD2, EIF2AK3-DT, NKAIN3, RASIP1, INO80C, ZNF706, LGI4, PUS7L, GPN3, RN7SL496P, WBP2, ADORA1, ASCC2, LOC124904542, ENSG00000202360, SUN5, AC025442.1, ARL4A, RPS14, MAMLD1, GLYATL1-AS1, ENSG00000205424, POLR3A,
KLHL42, ARF5, GADL1, SPATA12, R3HCC1, ZNF638, PTK2, ULBP1, UBL7, MTDH, PRKG1-AS1, UBE3B, CENPL, AC010319.3, VWA2, RFFL, MIR4664, HECTD1, MIAT, ENSG00000253908, MRO, AL157888.1, CDH23, GRAMD1C, UNC13D,
KCND1, SAGE1, MRPL19, MIR548X2, ARMC7, SKIL, CCNDBP1, ATOSA, DPPA4, PRMT3, SENP3, SYCE3, TRGV4, ENSG00000232909, USH1G, TPRA1, ENSG00000250027, DNLZ, ARMH3, NUMA1-AS1, FAM47E-STBD1, PTPRU, RPL23AP77, AC073657.1, RBM18,
GPR156, EXT1, GSTM2, EPB41L4A, PBX1-AS1, GREB1L, TPR, CEP350, ELF3, TMCO6, DNAJB4, MYO10, AHI1, SYT12, ENSG00000280320, C5orf22, PLA2G4D, TLCD1, PRRT3-AS1, RAB4A-AS1, USB1, RNA5SP237, SLC38A10, RSKR, ARHGAP27,
AC005332.4, ENSG00000263482, PGCKA1, AGO1, MATCAP2, COL25A1, SPICE1, HS1BP3, DIPK2A, MIR548H3, RPL31P19, NQO1-AS1, ANO10, AC062004.1, ELN, C1QBP, ATP13A3, SLC2A1, P4HB, C1QTNF8, CNGA1, SRSF8, SNAP91, TREX2, SERPINE2,
PFKFB3, KIAA0319, MCF2L, RMC1, TWF2, GPX1, KIF21A, ZNF20, HAX1, SH3BP1, CD164, NIPAL3, ENSG00000197099, AL590227.1, AL391834.1, AC087289.2, AC005609.4, ENSG00000228616, AC008060.4, GBA1LP, ADHFE1, GNA15-DT, LOC101929488, ATF7IP, EXOC7,
SACK1A, MYLK, AGAP2-AS1, THSD4, TMEM44, ENSG00000277737, FGF8, ENSG00000279271, PPFIA4, ANTXR1, LINC02843, CALM2, KYNU, MUC13, ZNF554, CACNA2D4, AC010761.6, LOC124903031, UBXN2A, FLJ46284, C1RL, CHD2, GALNT10, HES6, SYMPK,
CDK17, CLASP1, AC008655.1, AL356108.1, DENND1B, CLTB, B3GNT5, TSEN2, ENSG00000226968, ENSG00000262001, LINC01924, ZNF25-DT, BLVRA, RASD1, ZNF587B, METTL25, AC007375.3, RPL26, SPATA31F3, FAM86JP, PRSS48, SCYL1, GCLC, RNF7, ENSG00000267280,
TNR, ENSG00000253549, TM7SF3, NOM1, ENSG00000223485, ENSG00000275406, PCDHB17P, SEPTIN5, MITD1, TRAPPC12, ACP1, FRYL, ENSG00000238344, FOXN3, C1QTNF6, LINC02104, TOMM40L, ENSG00000230021, PHYHIP, MOK, RNA5SP51, RND2, RSBN1L, SCN2A, AC254629.1,
DST, MAP3K20, SNHG16, KIF5C, TOB1, LPP-AS2, TAS2R2, PCDHGA12, MTHFD1L, EIF2AK4, TSC22D1, CNIH2, AL049597.2, NME1-NME2, ENSG00000223797, PC, MAGIX, AC015849.2, ENSG00000260910, PCOLCE-AS1, ENSG00000237126, ENSG00000258325, MIR3188, CAMK2D, LOC105371083,
ENSG00000279253, ENSG00000226954, ZW10, UBE2A, CRBN, MIR548AQ, H3P42, CCL27, AC010894.3, ROBO3, TBC1D10A, CSMD1, SLC50A1, PDE1A, MIR3130-1, ESPNL, ENSG00000249085, TBC1D4, ANKS1B, ENSG00000105889, KIAA0930, FAM171A2, PPP1R3B, PDZD7, DMAC2L,
RN7SL812P, ZNF23, LINC00574, SLC35B1, GLUD1P2, ENSG00000226200, AC023790.2, ENSG00000263809, ENSG00000198948, MIR6825, LOC124905134, AC010271.2, LINC01205, REV1, DGAT2, ZNF165, ANP32B, ENSG00000203804, TLCD4, TNNI2, RNA5SP395, ENSG00000272277, ENSG00000256385, ENSG00000249689, MIR1243,
SLC25A45, LINC00652, GORASP1, APIP, IGLV1-36, WARS2-AS1, AC093904.1, ENSG00000277466, GBX2-AS1, TIMM23B, ATOH8, RNU5E-1, EHD2, TCF4, ENSG00000276206, ABHD11, YJU2B, DNAJC6, RNU7-140P, GJC3, ENSG00000281348, C5orf24, CDC6, ZNF702P, RN7SL160P,
SYN1, SCAT8, TCEA2, ENSG00000214807, FKBP7, ZBBX, RIPK4, GPAT4, LOC124904411, ENSG00000229922, AC055716.3, C3orf49, INPP4A, SLCO3A1, ENTPD2, HOMER2, LOC105379342, TANK, AC004492.1, LINC02643, SLC39A8, PDIA3, AL357140.2, AL162591.2, AL049775.3,
HAAO, SSBP2, AL355994.3, CD300LG, GLIS3, AL031773.1, SLC60A2, TRBV20-1, SHQ1, CDHR1, RNY1P11, DRAP1, HECTD2, DAPK1, GPR162, CD9, FHAD1, SWT1, ENSG00000248626, ALOX12B, ZNF703, C5orf47, ENSG00000227702, AL158151.3, OLFML3,
LINC02733, ARHGAP4, AK3, RPL39P28, ENSG00000234356, RAET1E, MYOF, SLC7A2-IT1, ENSG00000264970, LINGO1, PCAT7, GATA6, LTA4H, AL627171.1, ENSG00000245904, C4BPB, ENSG00000260650, ATM, AC004597.1, AL121790.2, ENSG00000225672, LOC101928266, ARHGAP28, MC5R, AL354813.1,
TMOD2, H2AC21, NEK1, METTL17, DNMT3B, FAM222A, TTC27, NFAT5, LY6G5C, ADGRL1-AS1, EHBP1, PRDM16, CREM, TOGARAM2, CCDC9B, CPA3, MT-TT, ENSG00000271526, EFL1, MT-ND6, TNFRSF25, PREP, GNAS, TRAV39, ATP6V0D2,
STX8, CLDN23, ENSG00000213526, LINC01623, USP42, FBXW5, GALNS, MRPL38, ENSG00000279613, PCDHB15, USF1, TRIOBP, CHFR, ATP11C, NUSAP1, RNA5SP88, GAB1, ENSG00000244561, ENSG00000231512, LINC01140, ENSG00000229204, GRM5P1, AC124067.4, FUCA2, NONO,
BRINP2, CRYGEP, POLR3E, AL451085.1, VASP, ENSG00000216519, ENSG00000235237, CEP57, PARN, VAV2, WDR38, KHDC1, CRTAM, CALCRL, SMAD4, RBPMS, ENSG00000214369, TMEM178A, ENSG00000188365, IKBKB, ENSG00000229486, SLC45A4-AS1, SLC12A8, AMMECR1L, ING2-DT,
POMT2, SGPL1, KCNH1, DLG4, DPCD, ADRB3, ITGA1, SPTLC3, BAK1, ANP32E, AL390066.1, RAB30-DT, AL357936.1, CSNK1G1, LOC93429, AC016405.2, DYNC1LI2-DT, TSC22D3, TGIF1, CCL3-AS1, ANKRD62, AC004825.2, ENSG00000260678, MRTFB, LINC03143,
SDK1, AC005013.1, ENSG00000254792, LINC01990, ARHGEF10, DAP3, ZSCAN25, SPNS1, FAM133GP, RBM12B-DT, RAD51D, ATP8B3, POLM, ENSG00000185168, RTN2, ENSG00000280022, MBTPS2, STIL, LINC01116, LRRC9, NR1H3, ENSG00000270347, AC233992.3, ENSG00000259068, ATN1,
DENND4B, OVCA2, GRM5, AC090150.2, INSYN2B, AAMDC, LIN7C, MXI1, EDN1, LINC02764, LPGAT1-AS1, ENSG00000223479, SLC6A12, ZNF692-DT, ENSG00000236569, ENSG00000268750, CASTOR1, BTBD18, SCAI, CCDC59, TPD52, G6PC3, MT-TF, ZNF668, ARHGEF3,
ENSG00000250666, CD274, DDHD2, REV3L, LOC124906382, LINC00926, CXCL12, CACNB3, RNF216, MATN1, CWC25, TRDMT1, NAT1, COIL, H3P43, FTCD, SEPTIN8, RAP2C, FOXB1, ENSG00000266575, P2RX4, CANT1, AMPD3, FMO4, ENSG00000248993,
MBD5, EIF2D, LINC02815, TRMT112, MIR193BHG, ZFP36L2, SAP18P1, FXYD2, ENSG00000254279, MORF4L1, PCGEM1, KIFC1, KLHL27, CTNNB1, RAB27A, RASAL2, IFNWP19, FIRRE, GALNT4, BNC2-AS1, ABI2, ENSG00000259498, AC104640.1, AGO2, RRP1,
CDK12, MIR1538, RPS29, AP003717.1, PPFIA1, VGLL4, ENSG00000250195, PEG10, LIFR, TBX2, ERCC1, MIR3667HG, OSBP2, GDPD2, MEF2D, ZBED8L, ZDHHC8, ANKRD2, MACROD2, AC117500.3, ENSG00000254042, ENSG00000280177, MADCAM1, ADAMTSL5, ENSG00000255502,
LINC02684, HOXC10, CA2, FAM50B, SPECC1-DT, LY6K, AC125603.1, ENSG00000229276, LOC100419016, TOMM22, DYRK2, LOC105370061, RNA5SP240, TRIM45, RPP25L, NCEH1, MFGE8, ENSG00000280916, FCRL3-AS1, ZNRD2, ENSG00000233975, COMMD6, FGF18, AC129492.2, ENSG00000236504,
EPCAM, SLC22A16, ITGB7, ENSG00000231976, MIR30A, GPX8, CPED1, CIMIP5, KANK2, NPTX1, DGKA, MRPS11, ENSG00000234678, SPEG, TDP2, EIF3KP1, EXO1, NDUFA6, ATP6V1E2, CRY2, SIAH2, RNU5D-1, COG3, COG4, ENSG00000259580,
HDAC5, ZC3H15, PHTF2, ITPR1-DT, TMEM9B, LNCPRESS1, ENSG00000257830, ENSG00000225506, NR1D2, MRTFA, PRDM10, AC008897.2, STMP1, RNVU1-27, FMNL1, SPO11, ZNF843, ENSG00000234961, CMTM4, PELO, LDAF1, ERBB3, ENSG00000230658, AL162171.1, DOCK4,
SLC25A36, ROR2, PSMB3, TNK2, ENSG00000266527, NTRK2, HNF4A-AS1, FSCN1, CACNB2, IDH1-AS1, NBN, SPEF2, RGS2, GPKOW, POLE3, HGFAC, LINC01128, VPS13D, TRAV8-4, DGKH, ENSG00000234571, SYS1-DBNDD2, FOXO1, WDR82, ARFIP1,
ENSG00000242262, CRLF1, TLR6, AC099524.1, LINC01630, ZMIZ2, MRM3, PAWRP1, ENSG00000265907, ENSG00000279450, RAP1B, NPTN-IT1, ANK3, RAI1, ENSG00000271443, SNRPA1, G2E3, CTNNA3, AC090510.3, CYC1, ENSG00000253720, PNPLA6, IVNS1ABP, GINS4, ENSG00000268279,
YAP1-DT, ZMIZ1-AS1, RNU2-17P, MIR4295, IGLV9-49, KLHL22, SLC52A3, FITM2, PLEKHG5, MIF4GD, IRS1, ENSG00000273297, KCTD16, H1-10, ENSG00000111850, CIB2, WRAP53, RRAGC-DT, SLC26A2, MAN2C1, LOC124903931, ENSG00000238164, ENSG00000248235, CAPN12, RERG,
UCHL3, ZNF7, TIPARP, PLPP6, TSHZ1, PKN2, KDM2A, PDXDC1, AP003071.1, PRMT1, ENSG00000229331, RPSA, LRRC15, ENSG00000256448, POP7, COL14A1, ENSG00000260281, GLCCI1, KANSL1, ENSG00000266302, MCTP2, CYP51A1-AS1, ACIN1, C1orf220, AC064807.3,
U47924.2, CSNK1A1, WFDC10A, AC103724.3, CAB39, ENSG00000262633, ITGB2, ENSG00000273674, ENSG00000213160, ENSG00000213997, MOB3B, AC243967.3, H3P3, CTBP2, AL132801.1, AP000879.2, ENSG00000224897, LOC124903916, RPN1, PRPF18, LINC02193, PSMB9, ENSG00000249216, EXTL3, ENSG00000278901,
BORCS8, MED30, SLC41A2, SFR1, GNA14-AS1, IREB2, TMEM185B, LINC02372, CDC25B, BACE1, GASK1B-AS1, CAV2-DT, ADGRG1, TMSB4X, STPG1, VAMP3, AC005304.1, RN7SL45P, PCDHB3, PFKL, FAABTP, LOC101929609, GRID2, LRRC23, RPN2,
AC020978.5, TDRD7, VRK2, ANO6, ENSG00000232142, ESR2, LINC01339, GOSR2, MYCL, NR2E1, ENSG00000232983, GPBAR1, AC005774.2, ENSG00000279796, FLNB, DRD3, APBA2, RN7SL377P, FGFBP2, LINC02026, SDK2, LYPD6, HIPK1-AS1, ENSG00000166104, HYOU1,
GALNT18, ENSG00000203709, TSC22D2, ENSG00000255136, PRAME-AS, VSX1, CCDC175, ATP1B1, BPIFB1, ENSG00000183674, AC091946.1, MALAT1, AC048382.6, PPFIA3, ENSG00000264289, PLK1, ZFX, CCDC149, CSMD3, TRABD2B, CMTM3, NWD2, ENSG00000231207, MIR3613, NUDT17,
MTCL2, GHR, WDR44, MKLN1, MIPEPP3, FBXO9, ENSG00000251118, AC005972.1, PSG11, MIR3199-2, CORO2A, SYT9-AS1, ENSG00000124224, CIRBP, ZBTB45, TMEM106C, ATP7A, CRACD, STAT6, AL392046.1, RN7SL771P, ZC3HAV1, MARCHF2, SNAI2, EPC2,
ENSG00000272282, RBM8A, CLEC16A, CHD1L, BATF2, LINC01399, RSAD1, PRIM2, MPP7, ENSG00000248958, INTS14, WDR45B, FIBP, USP13, ENSG00000279063, AC009093.2, LAMC3, UBA1, RN7SL82P, WNT2B, SPATA2L, LOC124902923, ALG1, ENSG00000255370, ACTB,
PREX1, RPSAP31, DENND5B, FNTB, LOC107984948, ARL2, ENSG00000270435, SLC38A4-AS1, SCGB1C2, GAA, SH3RF2, FAM174A, CSF1R, MIR5787, AC027045.2, ENSG00000280303, PCNX3, GGCTP1, PHYH, CELA3B, PKD1L2, ENSG00000217094, ULK3, INTS1, COL17A1,
AL513211.1, MFF, MRPS27, NR2F1-AS1, ENSG00000255234, CRADD, ENSG00000263125, FDXACB1, ATP5ME, SMCO4, LINC00472, AC118754.2, IL23A, CT75, ZNF475, MGLL, ENSG00000229582, SLC1A3, ADAM10, EFNA2, LSM11, PIEZO1, RPL7AP11, AL356488.2, ENSG00000267986,
ZNF250, ENSG00000235045, TIGIT, JAG2, POM121L2, SLC7A6, MIR1238, MGP, AXL, QDPR, TP73, NEK7, AP001005.3, ENSG00000230157, PPM1L, ADAMTSL1, ENSG00000280778, ENSG00000255039, GS1-24F4.2, SERINC3, ADPRS, ENSG00000231991, FA2H, ENSG00000226945, UBE2V1,
JAK2, MARVELD2, AXIN1, ENSG00000230731, RNF207, CTDSPL, TCTN3, ENSG00000283162, HOOK2, RNVU1-15, AL590867.1, LRP1B, BRINP3-DT, ENSG00000250767, ASF1B, CFAP126, LRPAP1, CTSB, FAM110C, LLGL2, CABP1, RAI14, ENSG00000259279, INTS4, TMEM60,
PDSS2, ENSG00000237620, HAS2, ALG10B, TUFT1, AC106037.3, C16orf95-DT, GADD45B, FMNL2, AC090952.2, ENSG00000268173, MAST4, AC004771.3, YJU2, AHCYL1, DTL, ENSG00000274173, DUSP4, RFKP3, VCF2, SREK1, TIPE2, MARF1, SPTB, PCBP3,
MAP4K3, NIPAL1, UBA5, RUSC1, PXN-AS1, C19orf44, LMTK1, ENAH, ARL8B, TRAPPC2L, LOC105375635, TIMM22, PSD3-AS1, Z99774.1, LINC02552, FAM157A, AC108721.1, MDGA1, ENC1, ENSG00000279125, RNU6-365P, ENSG00000224110, RPL37, CES3, HAGH,
GOSR1, ENSG00000242507, MIR4500HG, LOC100128770, PIGF, ARPC5, ENSG00000280046, ENSG00000225813, AL008718.2, WARS1, VAV3, SLC18B1, SMIM13, SCGB1C1, LINC02280, PLD1, AC090791.1, MACROH2A1, SORCS2, TRBV20OR9-2, FRRS1, ENSG00000280187, TWIST1, AL445190.1, TEX48,
IGLV6-57, INPP5K, ENSG00000250099, CMAHP, PRKAG1, FAT3, FAR2-AS1, UNC119, S100A2, MIR4448, ENSG00000230051, GSS, DOHH, NIPBL, MARK2, APBB2, BBS12, ENSG00000262681, POFUT4, HNRNPL, UBE2H, GIPC1, PEX5, CLIP1, KLHDC8B,
AL513314.1, PSMD13, COX7B, RN7SL382P, HDAC6, VRK1, ARHGEF38, SHLD2, ENSG00000226840, RPL10P8, TCF7L1-IT1, BUB1B, AL365436.2, LAMA5-AS1, MTND4P28, ARHGAP22, AC012306.2, RAD9A, Z85994.1, ZNF343, CEACAM7, AP001432.1, LRP2, AGFG1, LINC02614,
PHF11, SKOR1-AS1, DUSP6, INTS3, ATP6V0D1-DT, CLNS1A, SLC47A2, ENSG00000237166, ENSG00000232118, LGR4, PRKCSH, USP4, RAB14, TMEM205, MS4A6E, ITGA5, ENSG00000244619, BRAP, ABCB1, PGAP2, GRB10, TLR1, RN7SL3, PPCDC, RAB3IP,
MRPS12, ENSG00000276991, SLC11A2, LINC01871, CHRNE, ENSG00000255900, TRAIP, MYC, SLFNL1, CEP135, KCNJ18, GRK5, PCDHA8, PRDX6, RPS6, SOX6, SETBP1, ZNF674-AS1, AKR1C2, TMBIM1, PCDHA7, AK9, ITGB8, PAQR5, CPT1B,
ENSG00000256206, TLCD4-RWDD3, PYGO2, COPZ1, LOC105374235, TES, AC091062.1, VARS1, COL13A1, ENSG00000274541, LINC00564, ANKRD53, VSIR, COQ2, VPS37C, ANKRD23, PCCB, STARD10, NSG1, TBC1D8, MRPL47, VKORC1, GCDH, NTAN1P3, HERC5,
MAB21L3, MIR8089, ANKH, TMC1, ARHGDIA, TIMM10, CALHM5, GPRIN1, ENSG00000256035, IGLV2-33, ZSCAN31, TNFSF13B, ENSG00000275386, HNRNPC, CRYL1, H3P15, PHAX, NKAIN1, PSKH2, ABI3BP, CBLN3, CWC15, LINC02863, LRRC46, MYNN,
ENSG00000279300, COX6CP7, RSF1, ARRDC1, PCNX1, PTPN20, TXLNG, NYAP1, AL161668.1, MAGOHB, PTBP1, TLE3, POU6F2, ENSG00000229694, HIKESHIP3, SEMA4B, DIAPH1-AS1, ZNF274, ENSG00000258595, SLC2A8, ARG2, MANCR, GADD45A, ENSG00000255146, PTPA,
CLDN16, FIBCD1, CAMSAP2, DYNC2H1, RNF220, LPIN3, OSTM1, STUM, DPH6-DT, VARS2, ENSG00000255267, PSMD3, DAAM2, GAS2L1, PDS5B, TRAPPC3, IL1R1, SLC9A6, TBC1D32, COL1A1, CLK2, ZNF763, ZNF821, MAFB, AC133106.1,
LYRM9, ENSG00000245526, FEZ2, DCAF8, CFB, POLD1, MRGPRG-AS1, STK10, MRPL54, NEURL3, COL6A2, ZNF674, COL22A1, MTND5P30, AL139412.1, ABL1, SLC60A1, NPR3, PEX2, RDH5, CDHR3, CHSY1, LINC02098, TRAF3IP2, ADSL,
PSG8, AC023137.1, PHC1, KIAA0319L, ENSG00000230400, LIMA1, PDZD2, CDK5RAP3, CA13, FUNDC2, PIM1, ENSG00000280053, SCN9A, ZNF687, AC097372.1, AC013546.1, SLC9A7, SOX13, NEBL, ENSG00000274579, ENSG00000282996, PRUNE1, MARCHF7, PSMD14-DT, GNA12,
SMARCC2, GDE1, RXRA, MIEN1, MNAT1, EIF3H, TSPAN18, AGRN, ZNF212, TMEM63A, LOC101929698, UNC45A, ANTXR2, AL645608.8, ANKRD13D, STX16-NPEPL1, COPS5, DNAH7, PDE2A-AS1, MYO5A, SLC25A34, AC134312.6, TARID, MIR4300HG, THOC2,
ERCC4, WFDC2, GNAT1, VPS18, SECISBP2L, RPS6KA2-IT1, FCSK, POLA2, GRK6, IFT74, RNU6-103P, ODAD1, CSNK1G3, ABCC5, ENSG00000249540, GANAB, MAP3K7CL, DMTN, CNTN2, EMP2, AP2A1, ENSG00000226419, TSPAN8, TMOD4, AP004609.3,
CDC73, ENSG00000277427, ENSG00000235910, KANK1, ENSG00000251396, RUFY4, METTL5, FBXO33, CYB5D1, PDE4D, ARL3, RNF217, CD24, SCUBE2, GPD2, AL139246.4, DZANK1, TNFAIP1, ENSG00000248503, PIEZO2, PARAIL, PKN3, DMAC2, IP6K1, CALU,
PGK1, AC008667.4, HSD52, GGA1, LCT-AS1, FKBP10, DNM2, SNX14, CTNNA1, AC092590.1, ESS2, ENSG00000254554, ATP6V1G1P5, DCLRE1B, GSDMB, ALPK2, ATP2B1, AC005523.1, ATP6V1G2, SAT1-DT, ENSG00000229421, MBD2, PATJ, ENSG00000223774, ENSG00000230955,
CCDC150, AC093424.1, VWC2L, LOC124904795, IL1B, MIRLET7I, STAU2, CD53, GCNT1, LSMEM1, UQCRC1, REG4, PELI1, TYSND1, CDK5RAP2, LOC124900316, PPFIBP1, LOC124904613, RNF212, GNAL, ABCB6, GPHRB, RUSC2, GRK2, AC104777.1,
ANXA3, XYLB, RSPO2, ABCD4, ENSG00000248926, MRPL42, FSD1L, IPO8, RTCA, SF3A2, WEE1, CNBD2, LOC124900175, ENSG00000254456, ENSG00000254699, AC100793.2, PTCH1, MGARP, AC006504.7, AL163953.1, RANBP9, RBM15B, C4BPA, RCOR3, DPY19L2,
AC008438.2, AL513165.1, EML6, HMGN1P6, PIK3CA, ENSG00000273269, FOXJ3, ENSG00000266202, ENSG00000259251, TTLL12, ELL, ENSG00000236255, XPR1, TFR2, CHMP7, TBCK, GRPR, GRN, AATBC, FCF1P4, ARMC12, ENSG00000272921, ENSG00000267264, PALLD, RAB3IP-DT,
ATXN7L3-AS1, LIPA, ENSG00000226239, SMARCD3, ARHGEF16, EOGT, ZNF516, DPP9, DMAP1, ZNF596, SPATA3, TTC7B, DVL1, AC087749.2, AC135012.2, SIPA1, ENSG00000225173, ENSG00000228953, AC112495.1, LINC02525, ALDH3B1, PCDHA1, AL365295.1, AL355870.1, LINC03235,
PARL, SEMA3B, PSTK, SIRT5, AAAS, SLC12A6, PCDHGA7, RNF135, AC048341.2, TRAV29DV5, HARBI1, ASGR1, NOS1, VN1R28P, DGKQ, ENSG00000256007, TEDC1, B4GALT3, ENSG00000260209, NRP1, NNMT, ENSG00000274798, AP4B1, LIMS2, RBMS3,
NKX2-1, AC021422.1, ABHD5, MREG, COMMD1, HOXA10-HOXA9, VIT, SHANK1, POLG2, PRICKLE1, AASDHPPT, ZNF219, ENSG00000229921, AC009292.2, ENSG00000229666, COX7C, IER5L, NLGN1, ENSG00000255533, MRPL39, KIF20B, ENSG00000235035, KLC4, STK32B, NFE2L2,
LOC105370532, CFAP65, BCL2L11, ENSG00000219993, TECPR2, MIR567, PPRC1, TNS1, GRIK4, MIR4695, VSIG10, PHB1, RETSAT, GAPDHP16, STYK1, RBM4B, AC011389.2, RBM45, ELOA-AS1, ANXA2, CFAP20DC-AS1, RCC2-AS1, RAB13, POLR2D, LOLI1,
ZGPAT, AL390195.1, LRP4, PCDHA6, TUBA1B, ENSG00000245694, CREBZF, STK26, FP325330.3, KIAA1671, SLC22A23, MYO19, CCR3, RESF1, EPHB6, MYRF, NELFA, NEURL2, BDH2, CEBPB, RPL12P25, MPC2, ATP5PDP1, POMGNT1, AF233439.2,
ENSG00000224786, SEC62, ELAPOR1, RAB7A, SARS2, LINC02522, EP300, MRPL17, ISLR2, ATP6V0A1, KLHL25P1, LINC01149, COX10, NAALADL2, CCAR1, PLAUR, SSBP4, NUTM2A-AS1, BRD9P1, ENSG00000244513, SUOX, IPO7, P3H4, HLA-DMA, TSSC4,
PSMD9, CRYZ, ZNF423, FP565171.1, CILK1, ZZEF1, AC020559.1, ENSG00000260173, RPUSD3, DGAT2-DT, ENSG00000248668, AC127496.3, ENSG00000203321, RYR2, ENSG00000250106, RGS22, LINC02268, NUP205, SEMA3F, GLIPR1L1, SGK1, PEX19, RNU6-559P, TAOK1, LOC124900372,
ENSG00000236200, ATL1, HPX, CES5A, PRPF4, KRR1, ADM, TIMM44, MT-TE, RNF39, PLAC9P1, LARS1, NPR1, GTF2H2C, RNU6-254P, LOC390332, PPP2CB, FMO5, CYREN, EPOR, SULF2, STOX2, ASF1A, ROBO1, DERA,
AL009181.1, ENSG00000229498, LINC02982, FYN, TNFAIP8, ARFRP1, PAQR4, OBSCN-AS1, MRPS2, AC099066.1, CARM1, FBXO17, AC015967.1, ZFR, ASB6, SPAG1, HSPA2-AS1, TMEM18, ENSG00000225046, SMPD4, PAFAH2, ENSG00000275801, MIR657, PLCG1, PPIC,
CPAMD8, RHOQ, SEC24B-AS1, NTNG1, ENSG00000244283, AOC2, PVRIG, SULT1A1, CUX1, ENSG00000223768, PNISR, CTDNEP1, ADAMTSL4, SLC61A1, AL160408.2, AC073288.2, OXR1, APC2, DNTTIP2, AC010735.2, TCEANC, SDF2L1, AC104564.4, ZEB2, PCBP4,
PPIAP68, ENSG00000248161, COL27A1, ORC6, LINC02889, ENSG00000254854, JPH3, TRAV8-1, MUC1, AC100839.2, GPR17, EPHB3, NASP, CNOT4, ENSG00000250770, FBXO44, TRIM39, CPM, SBF2-AS1, RHBDF1, AC090826.2, PRSS51, DENND2B, PCDHA10, PIP4K2A,
OTOP2, COMTD1, EFNA3, UBE4B, YWHAH, PDGFA, ACTN1, IL18R1, ENSG00000214106, PRDM1, XPO7, NHSL3, ADRA1B, SHC4, BCAS4, GLIPR1L2, TTC13, CCDC171, ZNF19, PAN2, EXOC1, HMGCR, DYNC1H1, GINM1, MAPKBP1,
CFAP97, ENSG00000250508, EIF2AK3, LOC105379109, ELMOD3, C5, ENSG00000197943, TRGV2, TRAF3IP2-AS1, SCIRT, DENND1C, ELFN1, ENSG00000217801, CCDC86P2, ENSG00000280157, RAPGEF3, UGGT1, PARVA, ZNF521, ABCB9, KRT7, RIT1, C9orf43, BASP1, LINC01829,
ENSG00000163602, KRTDAP, TRAV17, KIAA1191, LIMD1, ABI1, AC103925.1, IQANK1, MACO1, AP002478.2, ENSG00000213025, IFT38, TRPM8, PHF13, PIGO-AS1, TMEM184B-AS1, ENSG00000234008, LOC101929657, SYNPO2L-AS1, ZC3H7B, RPL9P3, GATA3-AS1, USHBP1, AC010319.5, TMBIM6,
CPSF1, TPMT, PTGS2, CFAP418, PRNT, PSMC4, LOC102723834, NTF3, TRIM31-AS1, H3P20, M6PR, WWTR1-AS1, LOC102723971, ENSG00000139323, PDS5A, SCAP, PCTP, TTC34, AC009320.1, LINC03011, COG1, NECTIN1, TLE1, MAPK1IP1L, MYO1B

Factor: PMEPA1 (prostate transmembrane protein, androgen induced 1)
